# Endothelial Cells (Blood Brain Barrier)

Organism: Homo sapiens
Source: Enrichr library PanglaoDB Augmented 2021
Set type: marker genes of a cell type
Resource: https://panglaodb.se/

Genes (113):
ABCG2, ADGRB2, AGAP1, ALCAM, AMOTL2, ANTXR1, APLP1, APP, ARHGAP39, ARHGEF17, ARNT2, BACE1, BCAR1, BRSK2, C2orf72, CADM4, CAMK2N1, CAP2, CASKIN2, CDC42BPB, CEP170B, CERS1, CHST3, CMTM4, CPE,
DAB2IP, DDAH1, DDR1, DOCK1, DZIP1, EFNB3, EGFR, EPB41L1, EPN2, FAM43B, FARP1, FAT1, FGFR3, FMNL2, FNDC4, FOXF2, FOXL2, FOXQ1, GFAP, GNA11, GPC1, GPR37, GPR37L1, GPRC5B, HSPA12A,
ID4, KAZN, KCNIP3, KIAA1549L, LARP6, LEF1, LGI3, LIFR, LRP4, MAP1B, MAPK8IP1, MEGF8, MEIS3, MPDZ, MTCL1, NACAD, NAV2, NCS1, NDRG4, NGEF, NLGN2, NR2F1, NUAK1, NYAP1, OBSL1,
PCDHGC3, PHYHIP, PLXNB1, PPARD, PSD3, PTPN21, PTPRF, PTPRU, RBFOX2, SALL1, SCARA3, SDC3, SEMA3B, SEZ6L2, SH3PXD2B, SHC3, SHROOM2, SLC13A4, SLC19A1, SLC23A2, SLC38A3, SLC4A3, SMIM10L2B, SOX9, SRRM3,
STXBP1, TBC1D16, TEAD1, TJP1, TMEM132A, TMEM59L, TNFRSF19, TNFRSF21, TRIM2, TYRO3, YAP1, ZIC3, ZNRF3
